Gene list: amphid phasmid morphology variant WBPhenotype:0000255
Species: Caenorhabditis elegans
Database: WormEnrichr library RNAi Phenotypes WormBase 2018
Set type: genes associated with a phenotype

Genes (14):
lin-37, lin-9, egl-27, lin-35, hsf-1, apr-1, R31.2, fig-1, tcl-2, cbp-1, wrm-1, lit-1, osm-6, sys-1
